Organism: Mus musculus
Source: Gene Ontology annotations
Aspect: molecular function
Evidence codes: IEA electronic annotation; ISO sequence orthology

Genes annotated directly (1):
- Nmt1 (N-myristoyltransferase 1): enables, ISO; IEA

Further genes annotated to more specific terms (11):
- Acaa1a (acetyl-Coenzyme A acyltransferase 1A)
- Acaa1b (acetyl-Coenzyme A acyltransferase 1B)
- Hadhb (hydroxyacyl-CoA dehydrogenase trifunctional multienzyme complex subunit beta)
- Nmt2 (N-myristoyltransferase 2)
- Scp2 (sterol carrier protein 2, liver)
- Zdhhc15 (zinc finger, DHHC domain containing 15)
- Zdhhc17 (zinc finger, DHHC domain containing 17)
- Zdhhc2 (zinc finger, DHHC domain containing 2)
- Zdhhc20 (zinc finger, DHHC domain containing 20)
- Zdhhc3 (zinc finger, DHHC domain containing 3)
- Zdhhc7 (zinc finger, DHHC domain containing 7)

GO term: myristoyltransferase activity
Catalysis of the transfer of a myristoyl (CH3-[CH2]12-CO-) group to an acceptor molecule.
Identifier: GO:0019107
Parent terms: is a acyltransferase activity, transferring groups other than amino-acyl groups
Child terms with annotated genes: glycylpeptide N-tetradecanoyltransferase activity (2); peptidyl-lysine N6-myristoyltransferase activity (2); protein-cysteine S-myristoyltransferase activity (6); acetyl-CoA C-myristoyltransferase activity (4)
